Retinal Dystrophy, Early Onset Severe
Homo sapiens, Rat Genome Database disease ontology annotations

Identifier: DOID:9008818
Parent terms: is a fundus dystrophy; is a Hereditary Eye Diseases
Child terms with annotated genes: Stargardt disease 1 (6)
Evidence codes: IAGP association of genotype and phenotype

Genes annotated directly (2):
- ALMS1 (ALMS1 centrosome and basal body associated protein): IAGP from ClinVar
- ABCA4 (ATP binding cassette subfamily A member 4): IAGP from ClinVar PMID:10958761

Further genes annotated to more specific terms (5):
BEST1, CNGB3, ELAC2, PROM1, PRPH2
